GO term: negative regulation of interleukin-1 beta production
Species: Rattus norvegicus
Database: Gene Ontology annotations
Description: Any process that stops, prevents, or reduces the frequency, rate, or extent of interleukin-1 beta production.
Identifier: GO:0032691
Synonyms: down regulation of interleukin-1 beta production; down-regulation of interleukin-1 beta production; downregulation of interleukin-1 beta production; negative regulation of IL-1 beta production
Parent terms: is a regulation of interleukin-1 beta production; is a negative regulation of interleukin-1 production
Regulates: negatively regulates interleukin-1 beta production
Aspect: biological process
Evidence codes: IBA biological aspect of ancestor; IDA direct assay; IEA electronic annotation; IGI genetic interaction; IMP mutant phenotype; ISO sequence orthology; ISS sequence or structural similarity

Genes annotated directly (20):
- Acp5 (acid phosphatase 5, tartrate resistant): acts upstream of or within, ISO
- Aqp4 (aquaporin 4): involved in, IMP PMID:22449442
- Chrna7 (cholinergic receptor nicotinic alpha 7 subunit): acts upstream of or within, ISO
- Cx3cr1 (C-X3-C motif chemokine receptor 1): involved in, IMP PMID:20018408
- Elf4 (E74 like ETS transcription factor 4): involved in, IEA; ISO
- Errfi1 (ERBB receptor feedback inhibitor 1): involved in, IMP PMID:19204184
- Ffar4 (free fatty acid receptor 4): involved in, IEA; ISO
- Gdnf (glial cell derived neurotrophic factor): involved in, IMP PMID:32428552
- Ghrl (ghrelin and obestatin prepropeptide): involved in, IDA PMID:19620309; ISS; IEA; ISO
- Git1 (GIT ArfGAP 1): involved in, ISS; ISO
- Gltpd2 (glycolipid transfer protein domain containing 2): involved in, IEA
- H19 (H19 imprinted maternally expressed transcript): involved in, IMP PMID:27796346
- Mir132 (microRNA 132): involved in, IGI with RNAcentral:URS0000028BB8_10116 (part of negative regulation of cellular response to oxidative stress) PMID:29207094; IGI with RNAcentral:URS00006054DA_10116 (part of negative regulation of cellular response to oxidative stress) PMID:29207094
- Mir140 (microRNA 140): involved in, IMP PMID:31376096; IMP PMID:32519270
- Mir223 (microRNA 223): involved in, IMP PMID:31237865
- Pml (PML nuclear body scaffold): involved in, IEA; ISO
- Rad21 (RAD21 cohesin complex component): involved in, IMP PMID:36538854
- Serpinb1a (serpin family B member 1A): involved in, IBA; IEA; ISO
- Serpinb1b (serine (or cysteine) peptidase inhibitor, clade B, member 1b): involved in, IBA
- Tnfaip3 (TNF alpha induced protein 3): acts upstream of or within, ISO | involved in, IEA; ISO

Genes annotated directly: involved in, ISO (16):
- Apoa1 (apolipoprotein A1)
- Arrb2 (arrestin, beta 2)
- Cd33 (CD33 molecule)
- Ffar1 (free fatty acid receptor 1)
- Igf1 (insulin-like growth factor 1)
- Lilrb4 (leukocyte immunoglobulin like receptor B4)
- Mefv (MEFV innate immunity regulator, pyrin)
- Mir181a-1 (microRNA 181a-1)
- Mir181a2 (microRNA 181a-2)
- Mir181d (microRNA 181d)
- Mir204 (microRNA 204)
- Mir27b (microRNA 27b)
- Mir488 (microRNA 488)
- Nlrc3 (NLR family, CARD domain containing 3)
- Nlrp3 (NLR family, pyrin domain containing 3)
- Trem2 (triggering receptor expressed on myeloid cells 2)

Genes annotated directly: involved in, ISS; IEA; ISO (4):
Cptp, Zc3h12a, Ghsr, Gstp1

Genes annotated directly: acts upstream of, ISO (5):
- Mir101-2 (microRNA 101-2)
- Mir101a (microRNA 101a)
- Mir708 (microRNA 708)
- Mir877 (microRNA 877)
- Mir98 (microRNA 98)
